# cytosolic [4Fe-4S] assembly targeting complex

Organism: Arabidopsis thaliana
Source: Gene Ontology annotations
Aspect: cellular component
Evidence codes: IBA biological aspect of ancestor; IEA electronic annotation

A protein complex capable of condensing two 2Fe-2S clusters into one 4Fe-4S center in the cytoplasm and nucleus. In humans it consists of MMS19, CIAO1, CIAO2A/CIAO2B, CIAO3. MMS19, CIAO1 and CIAO2A/CIAO2B form a tight 'core' complex, whereas CIAO3 is an 'external' component of this complex.

Genes annotated directly (3):
- AT4G32990 (Transducin/WD40 repeat-like superfamily protein): part of, IEA; IBA
- emb1345 (Transducin/WD40 repeat-like superfamily protein): part of, IEA; IBA
- MET18 (ARM repeat superfamily protein): part of, IBA

Identifier: GO:0097361
Synonyms: CIA targeting complex
Parent terms: is a intracellular protein-containing complex; is a iron-sulfur cluster assembly complex
